GO0007602 phototransduction
Homo sapiens, miEAA, miRWalk GO mature

microRNAs (20):
hsa-miR-1-3p hsa-miR-124-3p hsa-miR-128-3p hsa-miR-130b-3p hsa-miR-181c-5p hsa-miR-183-5p hsa-miR-186-5p hsa-miR-196a-5p hsa-miR-19b-3p hsa-miR-221-3p hsa-miR-26b-5p hsa-miR-320a-3p hsa-miR-324-5p hsa-miR-335-5p hsa-miR-7-5p hsa-miR-744-5p hsa-miR-9-5p hsa-miR-92a-3p hsa-miR-940 hsa-miR-98-5p
